Organism: Homo sapiens
Source: ChEA3 tissue library, all tissues
Content: genes co-expressed with the factor in samples of this tissue

Co-expressed genes (300):
KLF13, FBRS, ANAPC2, LENG8, UPF1, CYTH1, GRK2, HDAC10, FCHSD1, MAN2C1, PPP6R1, TMEM259, KDM5C, MYO9B, GAK, TYK2, SUN2, RP11-57A24.2, DNM2, UBTF, SBF1, EML3, TMC8, CLASRP, ARHGEF1,
TRAPPC10, SF1, ARHGAP9, DCAF15, DENND4B, XAB2, ERN1, SH3BP1, CIC, STAT6, MOGS, REXO1, ARHGEF2, CSK, SNRNP70, RAPGEF1, AP5Z1, SEPTIN9, PTK2B, RASAL3, MINK1, PHRF1, ARHGAP4, SYMPK, ENGASE,
ATP13A1, RNF123, EHBP1L1, RAB35, USP19, GNAI2, SRRM2, MEF2D, PPP1R18, KDM2A, ATXN2L, ATXN7L3, PPP1R12C, ARID5A, PPP1R9B, PLEKHM2, CCAR2, WASH5P, MKNK2, SART1, LRCH4, MGAT1, SUPT5H, NEURL4, ANXA6,
CMTR1, SZRD1, TUBGCP6, USF2, PKD1P1, TAOK2, SUPT6H, MYO1G, ARHGAP45, TRABD, CARMIL2, TGFB1, SLC9A8, MAP2K7, NBEAL2, AKAP8L, WDR81, SBNO2, ANKRD52, KHNYN, MLLT6, FMNL1, RASA3, SRCAP, BRD2,
MAP3K3, PPAN-P2RY11, ELF4, MAPKAPK2, ARHGAP30, PTGER4, NLRC5, MCM3AP, PACS1, ZMIZ2, FAM53B, CHPF2, TMC6, ACIN1, OGFR, CSNK1G2, KMT2B, RUSF1, PRRC2A, SGSM3, CRTC2, GRK6, SH3BP5L, ARHGEF18, DGKZ,
MAPK8IP3, MED15, CNOT3, LMF2, ZSWIM8, INPPL1, SCML2P2, CPSF7, PNPLA6, RP11-536L3.4, LDB1, MTA2, TRRAP, SF3A2, ZNF598, ADCY7, ZNF316, SKIC2, MED24, DHX38, U2AF2, CHD3, PKN1, ZDHHC5, RNF31,
HNRNPL, RP11-958N24.1, DENND1C, MBD2, XPO6, NDOR1, CCM2, LCP1, POM121, NFKB2, PPP6R2, RXRB, PARP10, HCLS1, TLN1, HDAC7, PBX2, NOP53, ISY1-RAB43, ZNF865, RHOT2, NUP210, MYH9, PIEZO1, TMEM63A,
PIK3IP1, CORO1A, SCAF1, NOP9, KCNAB2, ARAP1, HNRNPUL1, POLR2A, SMG5, SEC16A, TFEB, TAF1C, TCIRG1, TNFRSF14, AKAP17A, RALGDS, ASXL1, MAN2B1, TLE5, CAPN15, HNRNPUL2-BSCL2, WASH2P, ELL, IKZF1, KLF16,
TBC1D2B, LAPTM5, INTS1, NELFB, TRIM25, CCDC88B, CLCN7, IKBKB, DBNL, VASP, POLG, ABCA7, ANXA11, DEF6, AP1G2, CABIN1, TRAF3, CDC37, PFKL, DOK3, CTDSP1, TTC7A, WIPF1, TRAPPC14, BTBD2,
RGS14, CTDSP2, TEPSIN, NXF1, DPP7, CAMTA2, ATG2A, SREBF2, ABHD17A, PSKH1, CXXC1, AKT1, WAS, PITPNM1, SIPA1, ERF, CREBZF, PTPN6, AKNA, PRMT2IP, GMIP, LGALS9, ACADVL, HLA-A, ATP2A3,
RP11-22B23.1, CRAMP1, ZNF76, CICP14, FURIN, RAB5C, AXIN1, STK40, RNF40, GTPBP1, PLCB2, NUCB1, DGKA, MED25, ABCC1, HMGXB3, SEC24C, HLA-B, FAM193B, FASTK, FLII, PTBP1, SH2B1, IL4R, DDX17,
TNK2, ARHGAP27, RASGRP2, WDTC1, STK11, HGS, RPS6KA4, RPS6KA1, MOB3A, MAML1, SYNE3, NADK, RAVER1, WDR1, TPT1, ICAM3, MCL1, ZNF710, TNIP1, MYO18A, EFHD2, BTN3A1, SIN3B, PRR12, AREL1

Transcription factor: MBD1 (methyl-CpG binding domain protein 1)
